Aleuria aurantia: curated Gene Ontology annotations
Source: UniProt-GOA
Evidence codes: IDA direct assay; IEP expression pattern; IMP mutant phenotype

defense response to fungus (biological process, GO:0050832)
- P18891 (Fucose-specific lectin): involved in, IDA PMID:22738968

reproductive fruiting body development (biological process, GO:0030582)
- P18891: involved in, IEP PMID:2193930

carbohydrate binding (molecular function, GO:0030246)
- P18891: enables, IDA PMID:28748044

fucose binding (molecular function, GO:0042806)
- P18891: enables, IDA PMID:2193930; enables, IDA PMID:2666154; enables, IDA PMID:7397108

identical protein binding (molecular function, GO:0042802)
- P18891: enables, IDA PMID:2193930; enables, IDA PMID:7397108; enables, IDA PMID:12732625

protein homodimerization activity (molecular function, GO:0042803)
- P18891: enables, IDA PMID:2193930; enables, IDA PMID:7397108; enables, IDA PMID:12732625
